Tongue
Homo sapiens, Enrichr library Human Gene Atlas

Set type: genes expressed above or below average in a tissue or tissue sample
Resource: http://biogps.org/downloads/

Genes (115):
- A2ML1 (alpha-2-macroglobulin like 1)
- ADH7 (alcohol dehydrogenase 7 (class IV), mu or sigma polypeptide)
- ALDH3B2 (aldehyde dehydrogenase 3 family member B2)
- ANXA1 (annexin A1)
- CALML3 (calmodulin like 3)
- CAPNS2 (calpain small subunit 2)
- CCDC163 (CCDC163 homolog)
- CHD6 (chromodomain helicase DNA binding protein 6)
- CMYA5 (cardiomyopathy associated 5)
- CNFN (cornifelin)
- CRCT1 (cysteine rich C-terminal 1)
- CRNN (cornulin)
- CSTA (cystatin A)
- CSTB (cystatin B)
- CYP2A7P1 (cytochrome P450 family 2 subfamily A member 7 pseudogene 1)
- DKFZP762M136
- DSC2 (desmocollin 2)
- DSC3 (desmocollin 3)
- DSG3 (desmoglein 3)
- DSP (desmoplakin)
- ECM1 (extracellular matrix protein 1)
- EMP1 (epithelial membrane protein 1)
- ERVFC1-1 (endogenous retrovirus group FC1 member 1, envelope)
- EVPL (envoplakin)
- FABP5 (fatty acid binding protein 5)
- FHL1 (four and a half LIM domains 1)
- FYCO1 (FYVE and coiled-coil domain autophagy adaptor 1)
- GALR2 (galanin receptor 2)
- GBP6 (guanylate binding protein family member 6)
- HERC6 (HECT and RLD domain containing E3 ubiquitin protein ligase family member 6)
- HJV (hemojuvelin BMP co-receptor)
- IL1RN (interleukin 1 receptor antagonist)
- IL37 (interleukin 37)
- IVL (involucrin)
- JUP (junction plakoglobin)
- KCP (kielin cysteine rich BMP regulator)
- KDM7A (lysine demethylase 7A)
- KLK10 (kallikrein related peptidase 10)
- KLK11 (kallikrein related peptidase 11)
- KLK12 (kallikrein related peptidase 12)
- KLK13 (kallikrein related peptidase 13)
- KRT13 (keratin 13)
- KRT14 (keratin 14)
- KRT15 (keratin 15)
- KRT16 (keratin 16)
- KRT4 (keratin 4)
- KRT5 (keratin 5)
- KRT6A (keratin 6A)
- KRT6B (keratin 6B)
- KRT76 (keratin 76)
- KRTDAP (keratinocyte differentiation associated protein)
- LCE3D (late cornified envelope 3D)
- LOC100288809
- LOC150383
- LOC161247
- LRRN2 (leucine rich repeat neuronal 2)
- LY6D (lymphocyte antigen 6 family member D)
- LYPD3 (LY6/PLAUR domain containing 3)
- MAL (mal, T cell differentiation protein (MAL blood group))
- MAST4 (microtubule associated serine/threonine kinase family member 4)
- MMD2 (monocyte to macrophage differentiation associated 2)
- MYH2 (myosin heavy chain 2)
- MYOT (myotilin)
- MYOZ1 (myozenin 1)
- MYOZ3 (myozenin 3)
- NANOS3 (nanos C2HC-type zinc finger 3)
- NEB (nebulin)
- NFIC (nuclear factor I C)
- OR7A10 (olfactory receptor family 7 subfamily A member 10)
- PDE4DIP (phosphodiesterase 4D interacting protein)
- PDLIM3 (PDZ and LIM domain 3)
- PDLIM5 (PDZ and LIM domain 5)
- PITX1 (paired like homeodomain 1)
- PKP1 (plakophilin 1)
- PKP3 (plakophilin 3)
- PLXNA2 (plexin A2)
- PPL (periplakin)
- PPP1R3C (protein phosphatase 1 regulatory subunit 3C)
- PRICKLE2 (prickle planar cell polarity protein 2)
- RAB25 (RAB25, member RAS oncogene family)
- RABGGTB (Rab geranylgeranyltransferase subunit beta)
- RHCG (Rh family C glycoprotein)
- RPL37A (ribosomal protein L37a)
- S100A7 (S100 calcium binding protein A7)
- S100A8 (S100 calcium binding protein A8)
- SCEL (sciellin)
- SERPINB13 (serpin family B member 13)
- SFN (stratifin)
- SLC4A9 (solute carrier family 4 member 9)
- SLURP1 (secreted LY6/PLAUR domain containing 1)
- SMPX (small muscle protein X-linked)
- SPINK5 (serine peptidase inhibitor Kazal type 5)
- SPINK7 (serine peptidase inhibitor Kazal type 7)
- SPRR1A (small proline rich protein 1A)
- SPRR1B (small proline rich protein 1B)
- SPRR2B (small proline rich protein 2B)
- SPRR2C (small proline rich protein 2C (pseudogene))
- SPRR3 (small proline rich protein 3)
- STAC3 (SH3 and cysteine rich domain 3)
- SULT2B1 (sulfotransferase family 2B member 1)
- SYPL2 (synaptophysin like 2)
- TENT5B (terminal nucleotidyltransferase 5B)
- TGM1 (transglutaminase 1)
- TGM3 (transglutaminase 3)
- THOC5 (THO complex subunit 5)
- TMEM14B (transmembrane protein 14B)
- TMPRSS11D (transmembrane serine protease 11D)
- TRDN (triadin)
- TRIM29 (tripartite motif containing 29)
- TXN (thioredoxin)
- UQCRB (ubiquinol-cytochrome c reductase binding protein)
- USH2A (usherin)
- USP46 (ubiquitin specific peptidase 46)
- ZNF185 (zinc finger protein 185 with LIM domain)
- ZNF629 (zinc finger protein 629)
